Organism: Homo sapiens
Source: miEAA, NPInter mature

microRNAs (7):
hsa-miR-1229-3p, hsa-miR-125a-3p, hsa-miR-25-3p, hsa-miR-4319, hsa-miR-183-3p, hsa-miR-125b-5p, hsa-miR-342-3p

microRNA set: KCTD15
